# positive regulation of activin receptor signaling pathway

Organism: Sus scrofa
Source: Gene Ontology annotations
Aspect: biological process
Evidence codes: IEA electronic annotation

Any process that activates or increases the frequency, rate or extent of the activity of any activin receptor signaling pathway.

Genes annotated directly (2):
- ACVR1B (activin A receptor type 1B): involved in, IEA
- ACVR2A (activin A receptor type 2A): involved in, IEA

Identifier: GO:0032927
Synonyms: positive regulation of activin receptor signalling pathway; up regulation of activin receptor signaling pathway; up-regulation of activin receptor signaling pathway; upregulation of activin receptor signaling pathway
Parent terms: is a regulation of activin receptor signaling pathway; is a positive regulation of transmembrane receptor protein serine/threonine kinase signaling pathway
Regulates: positively regulates activin receptor signaling pathway
